Organism: Homo sapiens
Source: Harmonizome dataset DISEASES Text-mining Gene-Disease Association Evidence Scores
Set type: disease
Association: gene-disease associations from automated text-mining of biomedical literature
Measurement: association by text-mining

Genes (194):
SLC35F2, DDX39A, CFAP100, RPP40, GOSR1, OVCA2, NAPSA, DENND2D, RPS11, HYAL3, EPB41L2, TPX2, GRAMD4, RNF20, PTBP3, XAGE1B, ARPC5, PTHLH, TBL1XR1, MPZL2, TACC3, LGALS8, MAPKAP1, KIF15, NFE2L2,
EPB41L1, RPS9, PDPN, PEBP4, ASCC3, PRDM5, PEBP1, SOX2, IPO8, KIFC1, PPP1CB, TP53, EYA2, SARNP, RAP2B, LMO3, SSBP2, DDR2, S100A2, SOCS6, PRKCI, CLEC1B, LYPD3, EIF4A2, FGFR1,
BAG4, YJU2B, ANLN, RASGRP3, MADD, KEAP1, FBXO11, CERS2, NKX2-1, CYP1A1, CALU, CCAR2, FAU, GAS7, HNRNPA2B1, SIAH2, CD109, GPC3, POLR2A, CDH1, TAGLN2, CDO1, FGFR3, EGFR, IGF2BP3,
BIRC6, CYTL1, PLEKHN1, MIR93, RPLP0, MS4A1, RAE1, SERPINB5, FGFR2, ARHGEF1, CLEC3A, RAD18, CLEC2B, SQLE, IQGAP1, FSCN3, RPS14, SLC2A1, CLEC10A, KRT19, FSCN2, RAN, TFDP3, HSP90B1, ALYREF,
XRCC5, GSTM1, ACSL1, KRT5, FGF19, YWHAZ, HDGF, PIK3CA, ADAM28, OGG1, BPGM, ATP2C1, GMNN, CSNK2A1, DSC2, NRAS, ENO1, APEX1, ALDOA, PTPN13, COX8A, TSPYL5, AKR1B10, ACP1, MIR210,
FSCN1, ALK, DDX19B, FOXO3, CA9, LOXL2, CLDN1, KRAS, PTK7, KIF5B, EEF1A1P6, CEACAM5, SAR1A, CUL3, BAD, STK11, KMT2B, FGF9, HHAT, MARCKS, PTGS2, PIGR, DSC3, FGF3, CHRNA3,
HRAS, DUSP6, SOX4, SNAI1, HIC1, SERPINB1, CNN1, TSPYL4, PRDX6, TAP1, AKT3, LRP6, RECK, MIR31, SETD1A, PLAU, CTNND1, S100A7, HNRNPDL, PRKAG3, PTEN, FOXA1, KRT7, EEF1A1, HNRNPC,
ERCC2, CD2, PCNA, NT5C, PGM1, PHB1, HMOX2, SMUG1, CDR1, GLO1, TRPV4, RASA1, CEACAM6, MAPK3, PRKN, CTTN, AREG, JUP, TXN

Set: lung squamous cell carcinoma
A non-small cell lung carcinoma that has_material_basis_in the squamous cell. (Human Disease Ontology, DOID_3907)
